spermatid differentiation
Danio rerio, ZFIN single-gene phenotypes, by affected structure or process

The process whose specific outcome is the progression of a spermatid over time, from initial commitment of the cell to a specific fate, to the fully functional differentiated cell.

Identifier: GO:0048515
Synonyms: spermatid cell differentiation
Parent terms: is a developmental process involved in reproduction; is a cellular process involved in reproduction in multicellular organism; is a cell differentiation; part of spermatogenesis
Child terms with annotated genes: spermatid development (1)
Aspect: biological process

Genes whose perturbation gives this phenotype (1):
- cyp11a1.2 (cytochrome P450 family 11 subfamily A member 1, tandem duplicate 2): (disrupted) cyp11a1.2<ihb317/ihb317> (AB) ZDB-PUB-211222-9

Further genes annotated to more specific terms (1):
- ythdc2 (YTH domain containing 2)
